Gene list: MP_ABSENT_CONNECTION_BETWEEN_SUBCUTANEOUS_LYMPH_VESSELS_AND_LYMPH_SAC
Species: Mus musculus
Database: MSigDB 2026.2.Mm, Mammalian Phenotype Ontology
Description: absence of the attachment or communication between the subcutaneous lymph vessels and lymph sacs
Exact source: MP:0013970

Members (12):
- Brd2 (bromodomain containing 2)
- Pdzk1 (PDZ domain containing 1)
- Smg9 (SMG9 nonsense mediated mRNA decay factor)
- Tulp4 (TUB like protein 4)
- Dhx35 (DEAH-box helicase 35)
- Atg16l1 (autophagy related 16 like 1)
- Morc2a (microrchidia 2A)
- Sh3pxd2a (SH3 and PX domains 2A)
- Rpgrip1l (Rpgrip1-like)
- Psph (phosphoserine phosphatase)
- Crim1 (cysteine rich transmembrane BMP regulator 1)
- Tent5c (terminal nucleotidyltransferase 5C)
